Van Esch-O'Driscoll syndrome
Mus musculus, Alliance of Genome Resources disease annotations

A syndromic X-linked intellectual disability characterized by variable degrees of intellectual disability, moderate to severe short stature, microcephaly, hypogonadism, and variable congenital malformations that has material basis in hemizygous mutation in the POLA1 gene on chromosome Xp22.1-p21.3.

Identifier: DOID:0111840
Synonyms: MENTAL RETARDATION, X-LINKED, SYNDROMIC, VAN ESCH-O'DRISCOLL TYPE; MRXSVEOD; VEODS; X-LINKED INTELLECTUAL DISABILITY, VAN ESCH TYPE
Parent terms: is a syndromic X-linked intellectual disability; is a X-linked recessive disease
Evidence codes: IEA electronic annotation

Associated genes (1):
- Pola1 (polymerase (DNA directed), alpha 1): implicated via orthology, IEA based on POLA1 (Hsa)
